gga-miR-302a
Gallus gallus, miRDB v6.0

Method: targets predicted by MirTarget, scored from 50 to 100; a score above 80 is most likely real

Predicted targets, score 80 to 90 (79):
ABCB9 ADAP1L AHR1A AKT3 AMMECR1 ARID4B ARL8A ATP6V1C1 BACE2 C2orf69 CAPN11 CDADC1 CEP85L CLINT1 CNOT6L CPOX CREG1 DCLRE1B DERL2 DIRAS2 DSG4 DYNLT3 EIF4E ESRP2 FBXO47
FRMD4A GABBR2 GGACT GNA13 GPR107 GRK5 GRM1 GUCY1A3 HN1 HTRA2 KCNG4 KCNJ2 KCNJ8 KCNQ5 KDM4B KIAA0319L KLHL40 MAGI3 MARCHF5 MKL2 NOS2 NOVA1 ONECUT2 PAPOLB PAQR3
PCM1 PDCL PDE7B PICALM PIK3R1 PPP1R7 PRDM16 PRPS1L1 PRSS23 PTER RAB40B RASGRP3 RFX7 SELENOOL SLC35D3 SMCR8 SOX5 SRD5A1 SULT4A1 TBC1D5 TMEM175 TTPAL UBL3 UHMK1 WBP2NL
WDFY3 WDR26 WDR72 ZNF148

Predicted targets, score 90 to 100 (51):
DMC1, COX16, UNKL, KLF4, SLC22A23, PHC3, ZNF800, FGD5, TFAP4, ZDHHC20, CXXC5, PIP4K2A, WNT9A, EPC1, PKP2, TGFBRAP1, MBNL3, LCOR, SLC38A2, TAF5, FIGN, NPTX2, GINM1, PCDH7, NTN4,
RB1CC1, PBX3, RUBCN, ANKRD10, WDR37, RPS6KA3, DDX3X, HIVEP3, SNX8, FAT4, ST6GAL1, JMY, COL4A3, VSX1, RBPJ, TOR2A, ARID4A, MAP3K2, VLDLR, CFL2, CDK19, RAB11FIP5, IGDCC3, MGLL, C6orf132,
SERTAD2

Transcript models since retired from RefSeq, score 80 or more (74):
- XM_015278254
- XM_015285403
- XM_015278248
- XM_015291140
- XM_015296408
- XM_015289101
- XM_015278255
- XM_015300184
- XM_015281996
- XM_015292118
- XM_015300180
- XM_015294493
- XM_015299636
- XM_015289967
- XM_015296683
- XM_015285152
- XM_015300183
- XM_015286061
- XM_015285411
- XM_015292954
- XM_004945071
- XM_015289364
- XM_015294344
- XM_425704
- XM_015289112
- XM_015295837
- XM_004938809
- XM_015285405
- XM_015280233
- XM_004940521
- XM_004937734
- XM_015275556
- XM_421853
- XM_015278245
- XM_015281327
- XM_015285154
- XM_015278653
- XM_015278246
- XM_015279837
- XM_015285407
- XM_015278253
- XM_015287696
- XM_015300179
- XM_015293465
- XM_414166
- XM_015296684
- XM_015297573
- XM_004938794
- XM_015294274
- XM_015296685
- XM_015295836
- XM_015279041
- XM_015286062
- XM_015288580
- XM_015288813
- XM_004943815
- XM_015275967
- XM_004935478
- XM_015285409
- XM_001233671
- XM_015285406
- XM_015278247
- XM_004945080
- XM_015285153
- XM_004943816
- XM_015294275
- XM_004949251
- XM_015283984
- XM_004939175
- XM_015283349
- XM_015292024
- XM_015281331
- XM_015278249
- XM_001234035
